# myosin ii complex

Organism: Homo sapiens
Source: Harmonizome dataset COMPARTMENTS Text-mining Protein Localization Evidence Scores
Set type: cellular component
Association: protein-cellular component associations from automated text-mining of biomedical literature
Measurement: association by text-mining

A myosin complex containing two class II myosin heavy chains, two myosin essential light chains and two myosin regulatory light chains. Also known as classical myosin or conventional myosin, the myosin II class includes the major muscle myosin of vertebrate and invertebrate muscle, and is characterized by alpha-helical coiled coil tails that self assemble to form a variety of filament structures. (Gene Ontology, GO_0016460)

Genes (99):
MYO1A, MYO5A, MYH9, DNAH8, UNC45B, MYO1B, MYO6, MYLK2, MYLK, ENTREP3, TTN, CALM3, CALM2, CALM1, C16orf82, NRAP, MYH6, TPM1, MYH15, MYBPC2, IGLV2-14, MYO1C, RILPL2, MYO15A, MYO18B,
MYH7B, FBXO11, MYL1, MYL12A, ADGRL4, IFNG, CHRDL1, TAC3, RCN1, MYO10, MYO1F, MYBPC3, MYF5, HSPB7, MYO18A, DYRK1B, PAK3, MYO1E, MYO1D, IGLV2-8, FABP9, MYH11, MYOD1, SUB1, ANLN,
MYO7A, MYBPC1, PFKM, MAST4, MYO9B, DSCAM, FXYD5, TNNT2, DSE, DSTN, AKR1A1, MVK, MYH2, MYH10, NT5C, MLLT1, P4HTM, ALDOA, FLNA, ASPN, AHCY, FMN1, POTEI, ACT, POTEF,
STAB2, JMJD6, CSRP3, RBSN, CPA6, MYF6, MYH1, TES, SLC71A1, MLPH, ACTG2, PXN, AHCYL2, DAB2, UMOD, PARG, ACTA2, CPB1, MYOM2, DLD, MYOG, MEF2C, SNORA29, LARS1
